Neoplasms, Embryonal and Mixed
Homo sapiens, DisGeNET, all sources

UMLS: C0205852
Class: Neoplastic Process

Score 0.3 or more (15):
BUB1B, CD9, DMRT1, PHC1, ERCC1, ERCC4, KITLG, POU5F1, SCNN1A, SLC2A3, TRIP13, GDF3, ATF7IP, NANOG, DPPA3
